purine-pyrimidine metabolic disorder
Saccharomyces cerevisiae S288C, Alliance of Genome Resources disease annotations

An inherited metabolic disorder involving dysfunction of purine and pyrimidine metabolism.

Identifier: DOID:653
Synonyms: inborn errors of purine-pyrimidine metabolism; purine-pyrimidine metabolism, inborn errors
Parent terms: is a inherited metabolic disorder
Child terms with annotated genes: adenylosuccinase lyase deficiency (1); orotic aciduria (2); adenine phosphoribosyltransferase deficiency (2); phosphoribosylpyrophosphate synthetase superactivity (3); gout (4); dihydropyrimidine dehydrogenase deficiency (1); Lesch-Nyhan syndrome (2); adenosine deaminase deficiency (1); purine nucleoside phosphorylase deficiency (1)
Evidence codes: IEA electronic annotation

Associated genes (5):
- URA3 (orotidine-5'-phosphate decarboxylase): implicated via orthology, IEA based on UMPS (Hsa)
- DAL1 (allantoinase): implicated via orthology, IEA based on DPYS (Hsa)
- ADE16 (bifunctional phosphoribosylaminoimidazolecarboxamide formyltransferase/IMP cyclohydrolase ADE16): implicated via orthology, IEA based on ATIC (Hsa)
- ADE17 (bifunctional phosphoribosylaminoimidazolecarboxamide formyltransferase/IMP cyclohydrolase ADE17): implicated via orthology, IEA based on ATIC (Hsa)
- PNP1 (purine-nucleoside phosphorylase): implicated via orthology, IEA based on PNP (Hsa)

Further genes annotated to more specific terms (10):
- APT1 (adenine phosphoribosyltransferase APT1)
- AAH1 (adenine deaminase)
- PRS2 (ribose phosphate diphosphokinase subunit PRS2)
- URA2 (bifunctional carbamoylphosphate synthetase/aspartate transcarbamylase)
- PRS4 (ribose phosphate diphosphokinase subunit PRS4)
- ADE13 (adenylosuccinase ADE13)
- ADP1 (putative ATP-dependent permease ADP1)
- GLT1 (glutamate synthase (NADH))
- PRS3 (ribose phosphate diphosphokinase subunit PRS3)
- APT2 (adenine phosphoribosyltransferase APT2)
